# hemolytic anemia

Organism: Xenopus tropicalis
Source: Alliance of Genome Resources disease annotations
Evidence codes: IEA electronic annotation

A normocytic anemia that is characterized by the rate of descruction of red blood cells exceeding the rate than they can be made.

Associated genes (28):
- abo.4 (ABO, alpha 1-3-N-acetylgalactosaminyltransferase and alpha 1-3-galactosyltransferase gene 4): implicated via orthology, IEA based on ABO (Hsa)
- a2mb (alpha-2-macroglobulin B): implicated via orthology, IEA based on A2m (Rno)
- fcgr1 (Fc receptor, IgG, high affinity I): implicated via orthology, IEA based on FCGR2A (Hsa)
- fcrla (high affinity immunoglobulin gamma Fc receptor I): implicated via orthology, IEA based on FCGR2A (Hsa)
- LOC100491742 (histo-blood group ABO system transferase): implicated via orthology, IEA based on ABO (Hsa)
- XB5960289 (provisional ortholog of Fc receptor like 4): implicated via orthology, IEA based on FCGR2A (Hsa)
- abo (ABO, alpha 1-3-N-acetylgalactosaminyltransferase and alpha 1-3-galactosyltransferase): implicated via orthology, IEA based on ABO (Hsa)
- cd59 (CD59 molecule (CD59 blood group)): implicated via orthology, IEA based on CD59 (Hsa)
- alas2 (5'-aminolevulinate synthase 2): marker via orthology, IEA based on Alas2 (Rno)
- hmox1 (heme oxygenase 1): implicated via orthology, IEA based on HMOX1 (Hsa)
- gpx1 (glutathione peroxidase 1): implicated via orthology, IEA based on GPX1 (Hsa)
- pgk1 (phosphoglycerate kinase 1): implicated via orthology, IEA based on PGK1 (Hsa)
- LOC116406858 (high affinity immunoglobulin gamma Fc receptor I-like): implicated via orthology, IEA based on FCGR2A (Hsa)
- fcrlb (Fc receptor like B): implicated via orthology, IEA based on FCGR2A (Hsa)
- ak1 (adenylate kinase 1): implicated via orthology, IEA based on AK1 (Hsa)
- LOC100492907 (histo-blood group ABO system transferase): implicated via orthology, IEA based on ABO (Hsa)
- abo.2 (ABO, alpha 1-3-N-acetylgalactosaminyltransferase and alpha 1-3-galactosyltransferase gene 2): implicated via orthology, IEA based on ABO (Hsa)
- gclc (glutamate-cysteine ligase, catalytic subunit): implicated via orthology, IEA based on GCLC (Hsa)
- LOC100494132 (Fc receptor-like protein 6): implicated via orthology, IEA based on FCGR2A (Hsa)
- itpa (inosine triphosphatase): implicated via orthology, IEA based on ITPA (Hsa)
- LOC116406760 (histo-blood group ABO system transferase-like): implicated via orthology, IEA based on ABO (Hsa)
- rhag (Rh associated glycoprotein): implicated via orthology, IEA based on RHAG (Hsa)
- LOC100494460 (Fc receptor-like protein 2): implicated via orthology, IEA based on FCGR2A (Hsa)
- LOC101734865 (histo-blood group ABO system transferase): implicated via orthology, IEA based on ABO (Hsa)
- LOC100491571 (histo-blood group ABO system transferase): implicated via orthology, IEA based on ABO (Hsa)
- g6pd (glucose-6-phosphate dehydrogenase): implicated via orthology, IEA based on g6pd (Dre)
- LOC116406860 (Fc receptor-like protein 3): implicated via orthology, IEA based on FCGR2A (Hsa)
- LOC100491908 (histo-blood group ABO system transferase): implicated via orthology, IEA based on ABO (Hsa)

Further genes annotated to more specific terms (146):
il10, tpi1, hk1, hbe1.2, cfhr5, rhd, alb, cyb5r3, hbs1l, LOC100491968, tm7sf2, LOC100490728, mhc1-uba12, alad, slc4a3, cd36, mhc2-dab, mhc1-uba7.5, LOC101734099, slc4a9, pklr, LOC101735171, slc4a1, LOC100497914, kcnn4,
hbg2, slc4a8, col1a1, sec23a, ifng, gss, tnf, ins, ephb4, LOC100492966, c1galt1c1, hbg1, hbe1, il6, mhc1-uba6, mhc1-uba4, LOC101734132, LOC100497496, LOC100497748, vegfa, mhc1-uba7.4, slc4a7, mhc1-uba14, cttn, c3,
cfh, ppp1r15b, mhc1-uaa, atp11c, lpin2, azgp1 (provisional), racgap1, tert, mhc1-uba13.2, LOC105946938, cyb5a, ammecr1, cdin1, piezo1, pigt, cyb5r2, pecam1, svep1l, epb42, adamts13, f2, hba1, gch1, slc4a4, nos3,
cxcr4, LOC100497957, ank1, add2, gstm1, nt5c3a, slc4a11, sec23b, mhc1-uba13.4, vegfb, mdfic, plat, bcl11a, gsr, mhc1-uba7.6, cd36l, cdan1, apoe, sftpa, mr1l, mhc1-uba5, mhc1-uba16, slc4a10, apob, hmbs,
cfi, mhc1-uba7.2, mhc1-uba15, mhc1-uca, mhc2-daa, hamp, LOC100495918, mthfr, gata1, tgfb1, il1b, pla2g7, thbd, epb41, mhc1-uba1.2, mhc1-uba13.3, LOC100497762, kif23, diaph3, LOC100492134, c5, mhc1-uba16.2, sptb, f3, gh2,
man2a1, mhc1-uda, slc4a5, gstt1, mhc1-uba13, cfb, XB5745823, mhc1-uba7.3, mhc1-uba2.2, mhc1-uba16.3, ctla4, gpi, atrx, piezo2, LOC108646250, slc4a2, cd40lg, mbl2, piga, pon2, lbr

Identifier: DOID:583
Parent terms: is a normocytic anemia
Child terms with annotated genes: Rh deficiency syndrome (1); hemolytic-uremic syndrome (25); hemoglobinuria (14); congenital hemolytic anemia (134); autoimmune hemolytic anemia (1)
